# congenital disorder of deglycosylation 1

Organism: Xenopus laevis
Source: Alliance of Genome Resources disease annotations
Evidence codes: IEA electronic annotation

A carbohydrate metabolic disorder that is characterized by global developmental delay, hypotonia, abnormal involuntary movements, and alacrima or poor tear production and that has material basis in homozygous or compound heterozygous mutation in the NGLY1 gene on chromosome 3p24.

Associated genes (2):
- ngly1.S (N-glycanase 1 S homeolog): implicated via orthology, IEA based on NGLY1 (Hsa)
- ngly1.L (N-glycanase 1 L homeolog): implicated via orthology, IEA based on NGLY1 (Hsa)

Identifier: DOID:0060728
Synonyms: CDDG; CDDG1; deficiency of N-glycanase 1; NGLY1-CDDG; NGLY1-deficiency; NGLY1-related condition
Parent terms: is a autosomal recessive disease; is a congenital disorder of deglycosylation
